Relations of Homo sapiens TREX2 in MSigDB transcription factor motif sets, through Pathway Commons

TREX2 has its expression controlled by AR; BPTF; E2F1; ESR1; ETS2; FOXF2; HSF2; IRF7; MYOD1; NF1; NKX2-1; PAX4; POU2F1; PTF1A; RORA; SP1; SPI1; TCF3; ZNF384.